microRNA set: DNA methylation involved in embryo development (GO:0043045)
Species: Rattus norvegicus
Database: miEAA, GO Annotations indirect mature

microRNAs (1):
rno-miR-29b-3p
